# CDHR1

Organism: Homo sapiens
Source: miEAA, NPInter mature

microRNAs (31):
hsa-miR-103a-2-5p, hsa-miR-1321, hsa-miR-135a-3p, hsa-miR-185-3p, hsa-miR-1909-3p, hsa-miR-224-3p, hsa-miR-2278, hsa-miR-2909, hsa-miR-302a-3p, hsa-miR-30a-3p, hsa-miR-30b-3p, hsa-miR-30c-1-3p, hsa-miR-30c-2-3p, hsa-miR-30d-3p, hsa-miR-30e-3p, hsa-miR-3162-5p, hsa-miR-3167, hsa-miR-3175, hsa-miR-3182, hsa-miR-32-3p, hsa-miR-3202, hsa-miR-376c-3p, hsa-miR-4251, hsa-miR-4270, hsa-miR-4306,
hsa-miR-522-3p, hsa-miR-580-3p, hsa-miR-601, hsa-miR-665, hsa-miR-876-3p, hsa-miR-93-3p
